metanephric distal tubule development
Macaca mulatta, Gene Ontology annotations

The process whose specific outcome is the progression of the metanephric distal tubule over time, from its formation to the mature structure. The metanephric distal tubule is a metanephric nephron tubule that begins at the metanephric macula densa and extends to the metanephric connecting tubule.

Identifier: GO:0072235
Parent terms: is a distal tubule development; is a metanephric nephron tubule development
Child terms with annotated genes: metanephric distal convoluted tubule development (2); metanephric thick ascending limb development (1); metanephric distal tubule morphogenesis (1)
Aspect: biological process
Evidence codes: IEA electronic annotation

Genes annotated directly (1):
- PKD2 (polycystin 2, transient receptor potential cation channel): involved in, IEA

Further genes annotated to more specific terms (3):
UMOD, PKD1, CALB1
